increased protein localization to cell division site
Schizosaccharomyces pombe, PomBase single-locus phenotype annotations

A cellular process phenotype observed in the vegetative growth phase of the life cycle in which the localization of a protein to the site of cell division is increased.

Identifier: FYPO:0004655
Synonyms: increased protein localisation to cell division site; increased protein localization to cell division site during vegetative growth
Parent terms: is a abnormal protein localization to cell division site

Genes whose perturbation gives this phenotype (5):
- art1 (arrestin-related substrate adaptor for RhoGEF, Art1): art1+ (wild_type, Overexpression, microscopy) PMID:25473118
- rga7 (Rho-type GTPase-activating protein Rga7): rga7delta (deletion, microscopy) PMID:27385337
- rng10 (protein Rng10): rng10delta (deletion, microscopy) PMID:27385337
- smi1 (beta-glucan synthase adaptor protein Smi1): smi1-1 (amino_acid_mutation, Not assayed or wild type, microscopy) PMID:34910579
- ync13 (Munc family exocytic/endocytic regulator Ync13): ync13delta (deletion, microscopy) PMID:41144523
